Organism: Homo sapiens
Source: Harmonizome dataset CellMarker Gene-Cell Type Associations
Set type: cell type
Association: gene-cell type associations by data aggregation
Measurement: association by data aggregation

Genes (12):
- KLRB1 (killer cell lectin like receptor B1)
- IL2RA (interleukin 2 receptor subunit alpha)
- CD3G (CD3 gamma subunit of T-cell receptor complex)
- CTLA4 (cytotoxic T-lymphocyte associated protein 4)
- CD3E (CD3 epsilon subunit of T-cell receptor complex)
- TNFRSF18 (TNF receptor superfamily member 18)
- TNFRSF9 (TNF receptor superfamily member 9)
- FOXP3 (forkhead box P3)
- TNFRSF4 (TNF receptor superfamily member 4)
- CD40LG (CD40 ligand)
- MAGEH1 (MAGE family member H1)
- TIGIT (T cell immunoreceptor with Ig and ITIM domains)

Gene list: Regulatory T(Treg) cell_Lung_Human
Regulatory T(Treg) cell cell from Lung tissue from Human (CL_0000815) (CellMarker)
